glutathione transferase activity
Danio rerio, ZFIN single-gene phenotypes, by affected structure or process

Catalysis of the reaction: RX + glutathione = an S-substituted glutathione + a halide anion + H+.

Identifier: GO:0004364
Synonyms: glutathione conjugation reaction
Parent terms: is a transferase activity, transferring alkyl or aryl (other than methyl) groups
Aspect: molecular function

Genes whose perturbation gives this phenotype (1):
- gstp1.2 (glutathione S-transferase pi 1.2): (decreased magnitude) gstp1.2<muz301/muz301> ZDB-PUB-210131-5
